Disease: schizophrenia 19
Species: Mus musculus
Database: Alliance of Genome Resources disease annotations
Description: A schizophrenia that has material basis in heterozygous mutation in the RBM12 gene on chromosome 20q11.
Identifier: DOID:0080281
Synonyms: RBM12-RELATED CONDITION; schizophrenia 19 with or without an affective disorder; SCZD19
Parent terms: is a schizophrenia
Evidence codes: IEA electronic annotation

Associated genes (1):
- Rbm12 (RNA binding motif protein 12): implicated via orthology, IEA based on RBM12 (Hsa)
